Organism: Drosophila melanogaster
Source: Gene Ontology annotations
Aspect: molecular function
Evidence codes: ISS sequence or structural similarity

Genes annotated directly (1):
- CG3021 (uncharacterized protein): enables, ISS

GO term: tRNA-5-taurinomethyluridine 2-sulfurtransferase activity
Catalysis of 5-taurinomethyluridine in tRNA + a [protein]-S-sulfanylcysteine + ATP + a reduced electron acceptor = a 5-taurinomethyl-2-thiouridine in tRNA + a [protein]-L-cysteine + AMP + an oxidized electron acceptor + diphosphate + H+.
Identifier: GO:0061708
Parent terms: is a sulfurtransferase activity; is a catalytic activity, acting on a tRNA
